# tongue disease

Organism: Danio rerio
Source: Alliance of Genome Resources disease annotations
Evidence codes: IEA electronic annotation

A mouth disease located in the tongue.

Associated genes (20):
- bcl2a (BCL2 apoptosis regulator a): marker via orthology, IEA based on Bcl2 (Rno)
- cdkn1a (cyclin dependent kinase inhibitor 1A): marker via orthology, IEA based on CDKN1A (Hsa)
- fosaa (Fos proto-oncogene, AP-1 transcription factor subunit a): marker via orthology, IEA based on Fos (Rno)
- fosab (Fos proto-oncogene, AP-1 transcription factor subunit b): marker via orthology, IEA based on Fos (Rno)
- hrasa (HRas proto-oncogene, GTPase a): implicated via orthology, IEA based on HRAS (Hsa)
- hrasb (HRas proto-oncogene, GTPase b): implicated via orthology, IEA based on HRAS (Hsa)
- igf1 (insulin like growth factor 1): marker via orthology, IEA based on IGF1 (Hsa)
- junba (JunB proto-oncogene, AP-1 transcription factor subunit a): marker via orthology, IEA based on Junb (Rno)
- junbb (JunB proto-oncogene, AP-1 transcription factor subunit b): marker via orthology, IEA based on Junb (Rno)
- ogg1 (8-oxoguanine DNA glycosylase): marker via orthology, IEA based on OGG1 (Hsa)
- sod2 (superoxide dismutase 2, mitochondrial): marker via orthology, IEA based on SOD2 (Hsa)
- stat3 (signal transducer and activator of transcription 3 (acute-phase response factor)): implicated via orthology, IEA based on STAT3 (Hsa) | marker via orthology, IEA based on STAT3 (Hsa)
- tlr5a (toll-like receptor 5a): marker via orthology, IEA based on TLR5 (Hsa)
- tlr5b (toll-like receptor 5b): marker via orthology, IEA based on TLR5 (Hsa)
- tnfa (tumor necrosis factor a (TNF superfamily, member 2)): marker via orthology, IEA based on TNF (Hsa)
- tnfb (tumor necrosis factor b (TNF superfamily, member 2)): marker via orthology, IEA based on TNF (Hsa)
- tp53 (tumor protein p53): implicated via orthology, IEA based on TP53 (Hsa), Tp53 (Rno) | marker via orthology, IEA based on Tp53 (Rno)
- vegfaa (vascular endothelial growth factor Aa): marker via orthology, IEA based on VEGFA (Hsa)
- vegfab (vascular endothelial growth factor Ab): marker via orthology, IEA based on VEGFA (Hsa)
- vegfc (vascular endothelial growth factor c): marker via orthology, IEA based on VEGFC (Hsa)

Further genes annotated to more specific terms (55):
slc7a5, rictora, mtus1b, slc1a5, fancm, zgc:158423, erbb4b, fosb, sox2, rictorb, fancg, brinp3b, bub1ba, jund, jun, ada, fosl1a, brinp3a.2, bcl2b, mtus1a, erbb3b, fancl, met, hgfa, brinp3a.1,
il1rl1, map2k4b, fgfr3, fubp1, ccnd1, map2k4a, slc7a11, fosl2, adipoqa, fosl1b, bub1bb, fancf, erbb3a, birc2, il10, fancc, hgfb, fanci, adipoqb, wdpcp, si:ch73-383l1.1, mmp9, gja1b, ifng1, slc3a2a,
cav2, slc3a2b, fosl2l, erbb4a, fancb

Identifier: DOID:10944
Synonyms: microglossia; microglossias; tongue diseases
Parent terms: is a mouth disease
Child terms with annotated genes: Tongue Neoplasms (62)
